Organism: Homo sapiens
Source: Harmonizome dataset GO Molecular Function Annotations 2025
Set type: molecular function
Association: gene-molecular function associations from curated gene annotations
Measurement: association by literature curation

Genes (1):
- MYD88 (MYD88 innate immune signal transduction adaptor)

Gene set: TIR domain binding
Interacting selectively and non-covalently with a Toll-Interleukin receptor (TIR) domain of a protein. The TIR domain is an intracellular 200 residue domain that is found in the Toll protein, the interleukin-1 receptor (IL-1R), and MyD88; it contains three highly-conserved regions, and mediates protein-protein interactions between the Toll-like receptors (TLRs) and signal-transduction components. (Gene Ontology, GO_0070976)
Link: http://amigo.geneontology.org/amigo/term/GO:0070976
